# response to cadmium ion

Organism: Homo sapiens
Source: Harmonizome dataset GO Biological Process Annotations 2023
Set type: biological process
Association: gene-biological process associations from curated gene annotations
Measurement: association by literature curation

Any process that results in a change in state or activity of a cell or an organism (in terms of movement, secretion, enzyme production, gene expression, etc.) as a result of a cadmium (Cd) ion stimulus. (Gene Ontology, GO_0046686)

Genes (22):
MT1A, AKT1, HSF1, MT1H, FOS, HAAO, MT1X, SLC34A1, DAXX, MT1G, JUN, MT1E, NCF1, MT1F, MAPK9, SUMO1, MAPK1, MMP9, EGFR, MAPK3, CHUK, MAPK8

Link: http://amigo.geneontology.org/amigo/term/GO_0046686
